peripheral primitive neuroectodermal tumor
Homo sapiens, Harmonizome dataset DISEASES Curated Gene-Disease Association Evidence Scores

A bone cancer that has_material_basis in neural crest cells derived_from undeveloped, undifferentiated neuroectoderm. (Human Disease Ontology, DOID_3369)

Set type: disease
Association: gene-disease associations by integrating evidence from manual literature curation
Measurement: association by literature curation

Genes (7):
- ERG (ETS transcription factor ERG)
- ETV1 (ETS variant transcription factor 1)
- ETV4 (ETS variant transcription factor 4)
- EWSR1 (EWS RNA binding protein 1)
- FEV (FEV transcription factor, ETS family member)
- FLI1 (Fli-1 proto-oncogene, ETS transcription factor)
- FUS (FUS DNA/RNA binding protein)
